# establishment of endothelial barrier

Organism: Mus musculus
Source: Gene Ontology annotations
Aspect: biological process
Evidence codes: IBA biological aspect of ancestor; IDA direct assay; IEA electronic annotation; IMP mutant phenotype; ISO sequence orthology; ISS sequence or structural similarity

The establishment of a barrier between endothelial cell layers, such as those in the brain, lung or intestine, to exert specific and selective control over the passage of water and solutes, thus allowing formation and maintenance of compartments that differ in fluid and solute composition.

Genes annotated directly (7):
- Pde4d (phosphodiesterase 4D, cAMP specific): involved in, ISS; ISO
- Pde2a (phosphodiesterase 2A, cGMP-stimulated): involved in, ISS; ISO
- Dsp (desmoplakin): involved in, IMP PMID:11222147
- Rapgef1 (Rap guanine nucleotide exchange factor (GEF) 1): involved in, ISO
- Rap1b (RAS related protein 1b): involved in, ISS; IEA
- Hpse (heparanase): involved in, IDA PMID:27026367
- Ppp1r16b (protein phosphatase 1, regulatory subunit 16B): acts upstream of or within, IMP (occurs in lung) PMID:21907835 | involved in, IBA; IEA

Genes annotated directly: involved in, IEA; ISO (10):
Robo4, Marveld2, Msn, F2rl1, Myadm, Sox18, Rdx, Icam1, Pecam1, Ezr

Genes annotated directly: involved in, ISS; IEA; ISO (5):
Cul3, Kctd10, Rap1a, Rapgef2, Rapgef3

Further genes annotated to more specific terms (14):
Abcb1b Afdn Cldn1 Cldn3 F11r Fasn Foxp3 Mir874 Myd88 Ptprs Rap2c Tjp1 Tjp2 Tjp3

Identifier: GO:0061028
Parent terms: is a endothelial cell development
Child terms with annotated genes: establishment of endothelial blood-brain barrier (3); establishment of endothelial intestinal barrier (13)
